Ctf18 RFC-like complex
Rattus norvegicus, Gene Ontology annotations

A heptameric complex related to replication factor C, which loads the DNA polymerase processivity factor proliferating cell nuclear antigen (PCNA) onto DNA and plays a vital role in chromosome cohesion. In Saccharomyces the subunits are known as Ctf18p, Rfc2p, Rfc3p, Rfc4p, Rfc5p, Dcc1p, and Ctf8p.

Identifier: GO:0031390
Synonyms: Ctf18-RFC; Ctf18-RLC; RFC (Ctf18)
Parent terms: is a nuclear protein-containing complex; part of chromosome
Aspect: cellular component
Evidence codes: IEA electronic annotation; ISO sequence orthology; ISS sequence or structural similarity

Genes annotated directly (3):
- Rfc2 (replication factor C subunit 2): part of, ISS; IEA; ISO
- Rfc3 (replication factor C subunit 3): part of, ISO
- Chtf8 (chromosome transmission fidelity factor 8): part of, IEA; ISS; ISO

Genes annotated directly: part of, IEA; ISO (4):
Chtf18, Dscc1, Rfc4, Rfc5
